Organism: Bos taurus
Source: Gene Ontology annotations
Aspect: biological process
Evidence codes: IEA electronic annotation

Genes annotated directly (1):
- IRX3 (iroquois homeobox 3): involved in, IEA

GO term: Purkinje myocyte development
The process whose specific outcome is the progression of a Purkinje myocyte over time, from its formation to the mature structure. The Purkinje myocyte (also known as cardiac Purkinje fiber) is part of the cardiac conduction system that receives signals from the bundle of His and innervates the ventricular cardiac muscle.
Identifier: GO:0003165
Synonyms: cardiac Purkinje fiber development
Parent terms: is a ventricular cardiac muscle tissue development; part of His-Purkinje system development
